# U4/U6 x U5 tri-snRNP complex

Organism: Schizosaccharomyces pombe
Source: Gene Ontology annotations
Aspect: cellular component
Evidence codes: IBA biological aspect of ancestor; IDA direct assay; IEA electronic annotation; ISO sequence orthology; ISS sequence or structural similarity

A ribonucleoprotein complex that is formed by the association of the U4/U6 and U5 snRNPs.

Genes annotated directly (9):
- prp3 (U4/U5/U6 small nuclear ribonucleoprotein complex subunit Prp3): part of, IDA PMID:21386897; IEA; IBA
- prp38 (U4/U5/U6 small nuclear ribonucleoprotein complex subunit PRP38): part of, IDA PMID:21386897
- snu66 (U4/U5/U6 small nuclear ribonucleoprotein complex subunit Snu66): part of, IDA PMID:21386897; IEA; IBA
- rna4 (Prp4 family U4/U5/U6 small nuclear ribonucleoprotein complex subunit): part of, IDA PMID:21386897; IBA
- dim1 (U4/U6-U5 snRNP complex subunit Dim1): part of, IEA; IBA
- snu23 (U4/U6-U5 snRNP complex subunit Snu23): part of, IDA PMID:21386897; IBA
- prp1 (U4/U6-U5 snRNP complex subunit Prp1): part of, IDA PMID:21386897; IBA
- lsm8 (U6 snRNP-associated protein Lsm8): part of, IEA; IBA
- prp31 (U4/U6-U5 snRNP complex subunit Prp31): part of, IDA PMID:21386897; IEA

Genes annotated directly: part of, ISO (5):
- smf1 (Sm snRNP core protein Smf1)
- lsm4 (U6 snRNP-associated protein Lsm4)
- brr2 (U5 snRNP complex subunit Brr2)
- lsm7 (U6 snRNP-associated protein Lsm7)
- SPOM_SPAC22E12.02 (splicing factor, WW domain -binding Rbm42)

Genes annotated directly: part of, IBA (10):
cwf10, lsm2, lsm3, lsm5, lsm6, prp18, smb1, smd2, sme1, snu13

Genes annotated directly: part of, ISS (6):
- smd1 (Sm snRNP core protein Smd1)
- spp42 (U5 snRNP complex subunit Spp42)
- snp27 (U4/U5/U6 small nuclear ribonucleoprotein complex subunit)
- smd3 (Sm snRNP core protein Smd3)
- ubp10 (ubiquitin C-terminal hydrolase Ubp10)
- smg1 (Sm snRNP core protein Smg1)

Identifier: GO:0046540
Synonyms: U4/U6.U5 snRNP complex
Parent terms: is a spliceosomal tri-snRNP complex
